GO term: positive regulation of apoptotic process
Species: Arabidopsis thaliana
Database: Gene Ontology annotations
Description: Any process that activates or increases the frequency, rate or extent of cell death by apoptotic process.
Identifier: GO:0043065
Synonyms: up regulation of apoptosis; up-regulation of apoptosis; upregulation of apoptosis
Parent terms: is a regulation of apoptotic process; is a positive regulation of programmed cell death
Regulates: positively regulates apoptotic process
Aspect: biological process
Evidence codes: IMP mutant phenotype

Genes annotated directly (1):
- AGC2-1 (AGC (cAMP-dependent, cGMP-dependent and protein kinase C) kinase family protein): acts upstream of or within, IMP PMID:31123095
